microRNA set: NONMMUG043099
Species: Mus musculus
Database: miEAA, NPInter mature

microRNAs (3):
mmu-miR-205-5p, mmu-miR-6339, mmu-miR-874-3p
